Organism: Rattus norvegicus
Source: Gene Ontology annotations
Aspect: cellular component
Evidence codes: IBA biological aspect of ancestor

Genes annotated directly (2):
- Psmd1 (proteasome 26S subunit, non-ATPase 1): is active in, IBA
- Psmd2 (proteasome 26S subunit ubiquitin receptor, non-ATPase 2): is active in, IBA

GO term: proteasome storage granule
An aggregation of proteasome core protease (CP) and regulatory particle (RP) complexes that localizes in the cytoplasm as dot-like structures when cells are in a quiescent state.
Identifier: GO:0034515
Parent terms: is a intracellular membraneless organelle; part of cytoplasm
